# chemical compound accumulation: increased (2-hydroxyglutarate)

Organism: Saccharomyces cerevisiae S288C
Source: Saccharomyces Genome Database phenotype annotations

Genes whose perturbation gives this phenotype (2):
- IDP1 (isocitrate dehydrogenase (NADP(+)) IDP1): overexpression, classical genetics, R148H mutation imparts conformational change in Idp1p, resulting in novel gain-of-function NADPH-dep PMID:27427385
- IDP2 (isocitrate dehydrogenase (NADP(+)) IDP2): overexpression, classical genetics, R132C mutation imparts conformational change in Idp1p, resulting in novel gain-of-function NADPH-dep PMID:27427385

Parent terms: is a chemical compound accumulation: increased
